GO term: actin filament bundle
Species: Candida albicans SC5314
Database: Gene Ontology annotations
Description: An assembly of actin filaments that are on the same axis but may be oriented with the same or opposite polarities and may be packed with different levels of tightness.
Identifier: GO:0032432
Parent terms: is a cellular anatomical structure; part of actin cytoskeleton
Child terms with annotated genes: parallel actin filament bundle (2)
Aspect: cellular component
Evidence codes: IBA biological aspect of ancestor; IEA electronic annotation

Genes annotated directly (3):
- ABP2 (Abp2p): is active in, IBA
- ARC18 (Arc18p): located in, IEA
- SAC6 (fimbrin): is active in, IBA

Further genes annotated to more specific terms (1):
- TPM2 (tropomyosin)
